# amoxapine

Organism: Rattus norvegicus
Source: DrugCentral

Targets (6):
- Htr2c (5-hydroxytryptamine receptor 2C): antagonist; pKi 8.7; gpcr
- Adra1b (adrenoceptor alpha 1B): pKi 7.222; gpcr
- Htr6 (5-hydroxytryptamine receptor 6): antagonist; pKi 8.2; gpcr
- Htr2a (5-hydroxytryptamine receptor 2A): antagonist; pKi 9; gpcr
- Htr7 (5-hydroxytryptamine receptor 7): antagonist; pKi 7.4; gpcr
- Adra1a (adrenoceptor alpha 1A): pIC50 6.45; gpcr
